negative regulation of sodium ion transmembrane transport
Xenopus tropicalis, Gene Ontology annotations

Any process that stops, prevents or reduces the frequency, rate or extent of sodium ion transmembrane transport.

Identifier: GO:1902306
Synonyms: down regulation of sodium ion membrane transport; down regulation of sodium ion transmembrane transport; down-regulation of sodium ion membrane transport; down-regulation of sodium ion transmembrane transport; downregulation of sodium ion membrane transport; downregulation of sodium ion transmembrane transport
Parent terms: is a negative regulation of sodium ion transport; is a regulation of sodium ion transmembrane transport; is a negative regulation of cation transmembrane transport
Regulates: negatively regulates sodium ion transmembrane transport
Aspect: biological process
Evidence codes: IBA biological aspect of ancestor

Genes annotated directly (1):
- commd1 (copper metabolism domain containing 1): involved in, IBA
